positive regulation of platelet-derived growth factor production (GO:0090362)
Homo sapiens, miEAA, GO Annotations indirect mature

microRNAs (20):
hsa-let-7b-5p, hsa-miR-101-3p, hsa-miR-124-3p, hsa-miR-128-3p, hsa-miR-132-3p, hsa-miR-137-3p, hsa-miR-143-3p, hsa-miR-144-3p, hsa-miR-146a-5p, hsa-miR-16-5p, hsa-miR-181a-5p, hsa-miR-199a-3p, hsa-miR-199a-5p, hsa-miR-204-5p, hsa-miR-26a-5p, hsa-miR-26b-5p, hsa-miR-335-5p, hsa-miR-379-3p, hsa-miR-558, hsa-miR-589-5p
